# Phase 2 - plateau phase

Organism: Rattus norvegicus
Source: Reactome, Enrichment Map gene sets
Note: members projected from human orthologs

Genes (14):
Akap9, Cacna1c, Cacna2d2, Cacnb1, Cacnb2, Cacng4, Cacng6, Cacng7, Cacng8, Kcne2, Kcne3, Kcne4, Kcne5, Kcnq1

Identifier: R-RNO-5576893.1
